Set: Chills
Species: Homo sapiens
Database: Enrichr library DisGeNET
Set type: genes associated with a disease
Resource: https://www.disgenet.org

Genes (10):
- IFNA2 (interferon alpha 2)
- HSD11B2 (hydroxysteroid 11-beta dehydrogenase 2)
- CRP (C-reactive protein)
- IL6 (interleukin 6)
- MTTP (microsomal triglyceride transfer protein)
- SLC17A5 (solute carrier family 17 member 5)
- IFNG (interferon gamma)
- CARTPT (CART prepropeptide)
- MT1B (metallothionein 1B)
- TNF (tumor necrosis factor)
